GO term: nucleoside transmembrane transporter activity
Species: Saccharomyces cerevisiae S288C
Database: Gene Ontology annotations
Description: Enables the transfer of a nucleoside, a nucleobase linked to either beta-D-ribofuranose (ribonucleoside) or 2-deoxy-beta-D-ribofuranose, (a deoxyribonucleotide) from one side of a membrane to the other.
Identifier: GO:0005337
Parent terms: is a nucleobase-containing compound transmembrane transporter activity; is a carbohydrate derivative transmembrane transporter activity
Child terms with annotated genes: pyrimidine nucleoside transmembrane transporter activity (2); nicotinamide riboside transmembrane transporter activity (2)
Aspect: molecular function
Evidence codes: IDA direct assay; IEA electronic annotation

Genes annotated directly (1):
- FUN26 (nucleoside transmembrane transporter FUN26): enables, IDA PMID:10827169; IDA (has input uridine) PMID:25035431; IDA (has input cytidine) PMID:25035431; IEA

Further genes annotated to more specific terms (3):
NRT1 FCY2 FUI1
